Organism: Homo sapiens
Source: Harmonizome dataset GeneRIF Biological Term Annotations
Set type: biological term
Association: gene-biological term associations from literature-supported statements describing functions of genes
Measurement: association by literature curation

Genes (7):
TLR2, NOS3, MPO, NOS2, SERPINE1, PLAT, CCL2

Set: hepatopulmonary
